UBD (Homo sapiens): relations recorded in curated interaction databases

UBD interacts with AIPL1 (BioGRID) [PMID 22347407]; BIRC5 (BioGRID) [PMID 36152057]; CAV3 (BioGRID) [PMID 36152057]; CTNNB1 (BioGRID) [PMID 36152057]; EEF1A1 (BioGRID) [PMID 22569823, 36152057]; HDAC6 (BioGRID) [PMID 19033385, 21090589, 25422469]; LRRFIP2 (BioGRID) [PMID 23036196]; MAD2L1 (BIND/BioGRID/HPRD) [PMID 10200259, 16495226, 25422469]; MAPK8IP2 (IntAct/BioGRID) [PMID 25814554]; NAA15 (BioGRID) [PMID 33961781]; NFKB1 (HPRD) [PMID 15242768]; NUB1 (BioGRID/HPRD) [PMID 14757770, 16707496, 22434192, 25422469, 33961781]; OTUB1 (BioGRID) [PMID 30718280]; PDE9A (IntAct/BioGRID) [PMID 32296183]; PRKN (IntAct) [PMID 32814053]; PSMA6 (BioGRID) [PMID 16707496, 22072791]; PSMB4 (BioGRID) [PMID 16707496]; PSMC3 (BioGRID) [PMID 22072791]; PSMD4 (BioGRID) [PMID 22434192]; RABGGTA (BioGRID) [PMID 33961781]; RIGI (BioGRID) [PMID 26996158, 31433974]; SAE1 (BioGRID) [PMID 31575873]; SMARCA5 (HPRD) [PMID 12972596]; SNCA (IntAct) [PMID 32814053]; SQSTM1 (BioGRID) [PMID 25422469].
UBD interacts with SRPK1 (IntAct/BioGRID) [PMID 23602568]; SRPK2 (IntAct/BioGRID) [PMID 23602568]; TGFBR1 (BIND/HPRD) [PMID 15761153]; TOR1AIP2 (BioGRID) [PMID 23036196]; TP53 (BioGRID) [PMID 21396347, 25422469]; UBA1 (BioGRID) [PMID 22434192]; UBA2 (BioGRID) [PMID 31575873]; UBA6 (BioGRID) [PMID 20975683, 22427669, 25422469]; UBE2D2 (BioGRID) [PMID 30718280]; UBE2Z (IntAct/BioGRID) [PMID 20975683, 24528925, 30718280]; USP16 (BioGRID) [PMID 21090589]; USP7 (BioGRID) [PMID 36152057]; ZNF598 (BioGRID) [PMID 31433974].